ZNF841 (zinc finger protein 841)
Homo sapiens, ChEA3, Enrichr query co-occurrence library

Content: the 300 genes that most often appear with the factor in gene lists submitted for enrichment analysis

Co-occurring genes (299):
EGR1, ZNF432, NCOA3, PDPK1, PXDN, HOOK2, ZNF528, NDRG1, COLEC11, ATF3, ZNF160, GDF15, LRIG1, ZNF577, BHLHE40, VEGFA, CDKN1A, FOS, ZNF808, SERPINB8, ZNF615, DDIT3, ZNF83, AURKB, ZNF350,
DUSP5, AHNAK, CREBRF, THBS1, INSIG1, NRIP1, ZNF737, SERPINE1, JUN, WSB1, SESN2, TNFAIP3, ARFGEF3, ZNF844, LCOR, TXNIP, SLC2A3, SLFN5, KLF4, FGFR1, DUSP12, PAG1, LDLR, CHD6, TRIB3,
SMIM29, TP53INP1, BTG2, ARRDC3, PPP1R15A, SLC7A11, ABCA1, AHNAK2, HERPUD1, HDAC9, ZNF616, ZNF91, ZNF585B, ARHGAP42, JUNB, ZNF417, CXCL10, MXD1, PCDHB16, MDM2, SRCAP, ZNF529, VSIG2, DLEC1, STC2,
CBLB, NEURL1, HMGCS1, SERPINE2, HHAT, NCOR2, RORA, FAT1, CSRNP1, PLXNA3, ATXN1, SEC24D, BIRC3, SGK1, CXCL8, CCN1, BCL6, TNC, RELB, SLC38A1, ZNF611, MELTF, IGFBP3, C3, SLC2A1,
FN1, NEAT1, ZNF761, PTP4A3, PRKCSH, DHX8, MAML2, LIF, ZNF347, RHOB, ZNF292, P4HA1, CEMIP2, ZNF506, OPTN, MRTFA, GRB10, ZNF701, SESN3, CSTB, ZNF440, ZNF568, HIF1A, CRIM1, ZNF772,
COL5A1, FNDC3B, DDIT4, ZNF845, CCN2, AKT3, ABL2, ICAM1, UPP1, DDR2, RGS2, KMT2C, SLC22A5, SGK3, CHD9, SYNE1, GNPDA1, ANXA1, ZNF836, ATM, KLF6, RNF213, ZNF253, ZNF626, ZNF329,
ISG20, DST, ZEB2, TNIK, UBASH3B, IER3, ZNF493, ZNF28, SP100, HOOK1, IRS2, FADS1, PIK3R1, KLHL24, FLNB, CPA4, DHRS3, CCNG2, ZFHX3, C1D, ZNF525, IFI6, SDC4, SYTL2, PKN1,
HOOK3, ELL2, ENC1, TOX4, ARHGAP26, EIF2AK3, COL7A1, PGF, H1-0, ZNF426, ZNF117, ZNF614, FANCA, NIBAN1, MLF2, EFNB2, ARID5B, CELSR1, ZNF320, HSPA5, FOSL2, ETS1, ZFP36L1, MAST4, LYST,
STC1, LTBP1, SH3PXD2A, ADD3, KDM6B, GADD45B, JAG1, KDM7A, HMOX1, CD109, OGT, AKAP12, PLEC, TNFRSF21, ZNF441, ZNF587, GBE1, PTGS2, FOXP1, SMG1, UTRN, VCAN, ZBTB20, PHLDB2, NEDD4L,
SMAD7, NOTCH1, NR4A2, PTPN13, POLR1G, DNAJB9, CLDN1, GOLGB1, KMT2A, IL6R, PDE4DIP, MYO9A, COL1A1, ABCA5, NEDD9, NFIL3, LPP, ZNF486, MDM4, PFKFB3, PATJ, TRAF3, ITPR2, SERTAD1, PLEKHH2,
ANKRD12, FBN2, ZNF880, ZNF680, ZNF550, IL32, HELZ2, KLF7, CFLAR, CDK6, PLAUR, PLXNC1, FAM43A, FEM1C, ZNF107, TNFRSF10D, ZNF429, LIFR, ZKSCAN1, PLPPR3, EFNA2, SMOX, NFIB, AFF1, ARRDC4,
SLC7A5, ARHGAP32, DRAM1, AHR, MYO10, ALCAM, NFKBIZ, GATD3, MALAT1, ZNF468, LFNG, SKIL, TINAGL1, ID3, ADM, FLNA, CLK4, ALDOC, BNIP3L, ZNF461, DNHD1, IFI44L, ZNF43, SYNE2
